Transcription factor: TRPS1 (transcriptional repressor GATA binding 1)
Species: Homo sapiens
Database: ChEA3 tissue library, fibroblast
Content: genes co-expressed with the factor in samples of this tissue

Co-expressed genes (300):
RORA, HIPK3, VPS13C, SYNE1, CDR1, BIRC6, ATXN1, PSD3, TCF4, WDFY3, ZBED6, PNRC1, MYCBP2, BLTP1, ASH1L, NBAS, DST, ATM, SETX, AP000769.1, ARHGAP12, RGPD5, SBF2, TET2, HECTD1,
TSHZ2, CEP350, LNPEP, FAT4, KMT2C, PRICKLE2, PRKG1, ANK2, CRYBG3, TCP11L2, HERC1, REV3L, MED13, AHR, ARHGAP5, ZNF460, VCPIP1, MGA, AKAP13, RALGAPA1, DNM1P47, HIVEP2, KLF9, ZC3H6, MIA3,
TAOK1, SMARCA2, GXYLT2, PDGFRA, UTRN, RNF169, ABCA6, CEP85L, DDR2, SPTBN1, BAZ2B, GUCY1A2, DYNC2H1, SLC1A2, ZBTB37, REPS2, CBLB, GASK1B, PDZRN3, VPS13D, MCC, LAMA4, FBXW7, RLF, PIK3R1,
VCAN, DMXL1, DOK6, CHD9, HELZ, EBF1, SPON1, STEAP2, TANC1, ACOX1, APOL6, MBD5, SLC16A7, ZDBF2, ELK4, NBEAL1, PHF3, FOXO3, BRAF, ROBO1, SPG11, HMCN1, FNIP1, PDE4DIP, CREBRF,
JMY, EPS15, TULP4, NRXN2, PCNX1, TNRC6B, PLCL1, KLHL24, SECISBP2L, PTPN13, RUFY3, SETBP1, VPS13B, APPBP2, COL10A1, ACAP2, NCOA1, KDM7A, ZFHX3, ATG2B, AKAP11, TGFB3, FOSB, RC3H1, PTEN,
MED13L, APC, SESN3, TNKS, PLCG2, NCOA3, CHST11, FBXO32, RLIM, FER, DYRK2, ABCC9, GUCY1A1, LYST, BRWD1, KIDINS220, ARHGEF12, NRSN1, ANKRD17, FOXK1, XRN1, RP11-648L3.1, LNX1, NCOA2, PHC3,
TRPM7, GOLGB1, CAMSAP2, MYO1B, MKLN1, TOGARAM1, SOD2, RGPD8, SNTB2, STUM, ZC3H11A, MAML2, PLA2R1, CPEB4, PLXDC1, KALRN, ZFX, HECW2, BNC2, DDX6, PTPRE, RC3H2, PEAK1, ZEB2, PDE3A,
SFT2D2, NOTCH2NLA, HLA-V, COL3A1, MEIS2, MPDZ, PDE4D, LAMA2, FNDC3B, ANKRD30BL, RASD1, ZYG11B, LATS1, BMP8B, HECA, DICER1, CXXC4, LST1, MON2, SMAD2, PKNOX2, RNF213, GPR79P, DCLK1, MAP3K2,
AFF4, LSAMP, FOS, CCDC144BP, PDZD8, CCN4, PPP1R15B, SLC44A1, YPEL2, TSPAN7, TEX101, TTC3, ZBTB20, C11orf96, KIF26B, TMEM65, HAPSTR1, FLRT2, UBR5, DDHD1, PRRX1, NBEA, DNM1P51, SMG1P1, ALPK1,
CLASP2, ZHX1, MTR, DOP1A, DTX1, TWIST1, CRY2, VGLL3, HOXC12, RASSF8, SMG1P3, PRDM1, HOOK3, RANBP2, PTGFR, RP11-17E4.1, TMOD2, ATRX, MAP3K8, PI15, RBMS3, MYT1L, ITPR1, TIGD1, CHST15,
ERCC6L2, FTO, IGF1, RP11-1236K1.8, SLC8A1, KMT2A, KIAA0513, CSPG4P11, FZD1, IL1R1, JUN, ANGPTL1, GAS7, ITPRIPL2, HDAC9, DPYSL2, ZNF91, PPFIBP1, SCAF8, EXOC4, AGO3, ARHGAP26, FAT1, ZNF106, BMPR2,
FEM1B, CNTN1, GPRIN3, LSP1, PPEF2, CPE, ZNF280D, ECM2, RNF217, TRIP11, HCFC2, TMF1, PTPRG, DISP2, C2, NCAM2, STAT2, UBR1, ZNF516, COL6A6, SPARCL1, RASAL2, BLOC1S6, PTPRS, SCD5
